Gene list: GOBP_HOST_MEDIATED_PERTURBATION_OF_VIRAL_PROCESS
Species: Homo sapiens
Database: MSigDB 2026.2.Hs, GO biological process
Description: host-mediated perturbation of viral process
Exact source: GO:0044788

Members (78):
- APCS (amyloid P component, serum)
- APOBEC3H (apolipoprotein B mRNA editing enzyme catalytic subunit 3H)
- APOE (apolipoprotein E)
- BRD4 (bromodomain containing 4)
- CAV2 (caveolin 2)
- CCL3 (C-C motif chemokine ligand 3)
- CCL4 (C-C motif chemokine ligand 4)
- CCL5 (C-C motif chemokine ligand 5)
- CCL8 (C-C motif chemokine ligand 8)
- CCNK (cyclin K)
- CCNT1 (cyclin T1)
- CDC42 (cell division cycle 42)
- CDK9 (cyclin dependent kinase 9)
- CFL1 (cofilin 1)
- CHD1 (chromodomain helicase DNA binding protein 1)
- CSF1R (colony stimulating factor 1 receptor)
- CTDP1 (CTD phosphatase 1)
- DDX56 (DEAD-box helicase 56)
- EEA1 (early endosome antigen 1)
- EEF1A1 (eukaryotic translation elongation factor 1 alpha 1)
- EIF2AK4 (eukaryotic translation initiation factor 2 alpha kinase 4)
- EP300 (EP300 lysine acetyltransferase)
- FASN (fatty acid synthase)
- FBXL2 (F-box and leucine rich repeat protein 2)
- FMR1 (fragile X messenger ribonucleoprotein 1)
- HDAC1 (histone deacetylase 1)
- HMGA2 (high mobility group AT-hook 2)
- HPN (hepsin)
- IFI27 (interferon alpha inducible protein 27)
- IGF2R (insulin like growth factor 2 receptor)
- INPP5K (inositol polyphosphate-5-phosphatase K)
- JUN (Jun proto-oncogene, AP-1 transcription factor subunit)
- LEF1 (lymphoid enhancer binding factor 1)
- LTF (lactotransferrin)
- MIR221 (microRNA 221)
- MIR222 (microRNA 222)
- NUCKS1 (nuclear casein kinase and cyclin dependent kinase substrate 1)
- PAIP1 (poly(A) binding protein interacting protein 1)
- PC (pyruvate carboxylase)
- PHB1 (prohibitin 1)
- PI4KA (phosphatidylinositol 4-kinase alpha)
- PIK3C2G (phosphatidylinositol-4-phosphate 3-kinase catalytic subunit type 2 gamma)
- PIK3C3 (phosphatidylinositol 3-kinase catalytic subunit type 3)
- POU2F3 (POU class 2 homeobox 3)
- PPIB (peptidylprolyl isomerase B)
- PPP1R15A (protein phosphatase 1 regulatory subunit 15A)
- PRKN (parkin RBR E3 ubiquitin protein ligase)
- PSMC3 (proteasome 26S subunit, ATPase 3)
- PTX3 (pentraxin 3)
- RAB29 (RAB29, member RAS oncogene family)
- RAB5A (RAB5A, member RAS oncogene family)
- REST (RE1 silencing transcription factor)
- ROCK2 (Rho associated coiled-coil containing protein kinase 2)
- RRP1B (ribosomal RNA processing 1B)
- SMARCA4 (SWI/SNF related BAF chromatin remodeling complex subunit ATPase 4)
- SMARCB1 (SWI/SNF related BAF chromatin remodeling complex subunit B1)
- SMC5 (structural maintenance of chromosomes 5)
- SMC6 (structural maintenance of chromosomes 6)
- SNW1 (SNW domain containing 1)
- SP1 (Sp1 transcription factor)
- STOM (stomatin)
- TAF11 (TATA-box binding protein associated factor 11)
- TARDBP (TAR DNA binding protein)
- TBC1D20 (TBC1 domain family member 20)
- TFAP4 (transcription factor AP-4)
- TMEM41B (transmembrane protein 41B)
- VAPA (VAMP associated protein A)
- VAPB (VAMP associated protein B and C)
- YTHDC2 (YTH N6-methyladenosine RNA binding protein C2)
- ZBED1 (zinc finger BED-type containing 1)
- ZC3H12A (zinc finger CCCH-type containing 12A)
- ZDHHC20 (zDHHC palmitoyltransferase 20)
- ZDHHC8 (zDHHC palmitoyltransferase 8)
- ZDHHC9 (zDHHC palmitoyltransferase 9)
- ZFYVE1 (zinc finger FYVE-type containing 1)
- ZNF502 (zinc finger protein 502)
- ZNF639 (zinc finger protein 639)
- ZNRD2 (zinc ribbon domain containing 2)
